Gene list: int
Species: Homo sapiens
Database: Harmonizome dataset GeneRIF Biological Term Annotations
Set type: biological term
Association: gene-biological term associations from literature-supported statements describing functions of genes
Measurement: association by literature curation

Genes (11):
AXIN2, CXCL8, ABCA1, ITGA2, PRKCD, CETP, EIF6, INTS13, SCN5A, SLC11A1, ITGA1
